Disease: dysembryoplastic neuroepithelial tumor
Species: Caenorhabditis elegans
Database: Alliance of Genome Resources disease annotations
Description: A rare brain tumor that occurs in children and is characterized by long-standing, intractable partial complex seizures.
Identifier: DOID:2679
Synonyms: DNET; DNT; dysembryoplastic neuroepithelial neoplasm; dysembryoplastic neuroepithelial tumour
Parent terms: is a central nervous system benign neoplasm; is a high grade glioma
Evidence codes: IEA electronic annotation

Associated genes (1):
- lin-45 (Raf homolog serine/threonine-protein kinase): implicated via orthology, IEA based on BRAF (Hsa)
